Compound: CWHM-12
Species: Homo sapiens
Database: Probes & Drugs

Targets (6):
- ITGB5 (integrin subunit beta 5): biochemical pActivity 7.21; cellular pActivity 7.21
- ITGB3 (integrin subunit beta 3): antagonist; biochemical pActivity 9.1; cellular pActivity 9.1
- ITGAV (integrin subunit alpha V): biochemical pActivity 9.7
- ITGB6 (integrin subunit beta 6): biochemical pActivity 8.82; cellular pActivity 8.82
- ITGB8 (integrin subunit beta 8): biochemical pActivity 9.7
- ITGB1 (integrin subunit beta 1): biochemical pActivity 8.74
